TGA1 (AT5G65210)
Arabidopsis thaliana, AGRIS AtRegNet

Confirmed direct targets, PMID 25533953 (2):
PHB, PHV
